Set: mitral
Species: Homo sapiens
Database: Harmonizome dataset GeneRIF Biological Term Annotations
Set type: biological term
Association: gene-biological term associations from literature-supported statements describing functions of genes
Measurement: association by literature curation

Genes (46):
- TIMP2 (TIMP metallopeptidase inhibitor 2)
- IL2RA (interleukin 2 receptor subunit alpha)
- FGB (fibrinogen beta chain)
- TGFB1 (transforming growth factor beta 1)
- IL1R1 (interleukin 1 receptor type 1)
- IL33R (interleukin 33 receptor)
- UTS2 (urotensin 2)
- BDNF (brain derived neurotrophic factor)
- MMP3 (matrix metallopeptidase 3)
- EDNRA (endothelin receptor type A)
- FMR1 (fragile X messenger ribonucleoprotein 1)
- BMP4 (bone morphogenetic protein 4)
- AGT (angiotensinogen)
- NEWENTRY
- CD24 (CD24 molecule)
- ANGPT1 (angiopoietin 1)
- FGF2 (fibroblast growth factor 2)
- COL3A1 (collagen type III alpha 1 chain)
- RPS6KB1 (ribosomal protein S6 kinase B1)
- AKT1 (AKT serine/threonine kinase 1)
- REN (renin)
- PLAU (plasminogen activator, urokinase)
- TGFB2 (transforming growth factor beta 2)
- NPPA (natriuretic peptide A)
- ACE (angiotensin I converting enzyme)
- DCN (decorin)
- MMP1 (matrix metallopeptidase 1)
- HSD3B1 (hydroxy-delta-5-steroid dehydrogenase, 3 beta- and steroid delta-isomerase 1)
- NOS3 (nitric oxide synthase 3)
- CRP (C-reactive protein)
- FLNA (filamin A)
- SMAD4 (SMAD family member 4)
- PTK2 (protein tyrosine kinase 2)
- CYBB (cytochrome b-245 beta chain)
- TNF (tumor necrosis factor)
- PON1 (paraoxonase 1)
- NPPB (natriuretic peptide B)
- AGTR1 (angiotensin II receptor type 1)
- KCNJ11 (potassium inwardly rectifying channel subfamily J member 11)
- CXCR4 (C-X-C motif chemokine receptor 4)
- SPP1 (secreted phosphoprotein 1)
- PEPD (peptidase D)
- FBN1 (fibrillin 1)
- BGN (biglycan)
- VCAN (versican)
- EDNRB (endothelin receptor type B)
